Transcription factor: Trim33 (tripartite motif-containing 33)
Species: Mus musculus
Database: TransmiR v3, ChIP-seq

Level 1: binding at a predicted promoter (200):
mmu-mir-6973a, mmu-mir-1970b, mmu-mir-1936, mmu-mir-328, mmu-mir-27b, mmu-mir-7063, mmu-mir-29b-1, mmu-mir-1231, mmu-mir-6936, mmu-mir-449b, mmu-mir-6537, mmu-mir-12188, mmu-mir-6902, mmu-mir-7011, mmu-mir-212, mmu-mir-6924, mmu-mir-6974, mmu-mir-6397, mmu-mir-7119, mmu-mir-1945, mmu-mir-5621, mmu-mir-7237, mmu-mir-6376, mmu-mir-1968, mmu-mir-5112,
mmu-mir-6360, mmu-mir-7227, mmu-mir-7031, mmu-mir-142b, mmu-mir-219a-1, mmu-mir-101a, mmu-mir-1970c, mmu-mir-6948, mmu-mir-8102, mmu-mir-3086, mmu-mir-192, mmu-mir-449a, mmu-mir-1931, mmu-mir-12206, mmu-mir-1946b, mmu-mir-1938, mmu-mir-1893, mmu-mir-7055, mmu-mir-425, mmu-mir-103-2, mmu-mir-330, mmu-mir-1668, mmu-mir-5131, mmu-mir-7040, mmu-mir-144,
mmu-mir-449c, mmu-mir-8091, mmu-mir-24-1, mmu-mir-5136, mmu-mir-7216, mmu-mir-497b, mmu-mir-762, mmu-mir-12193, mmu-mir-339, mmu-mir-702, mmu-mir-187, mmu-mir-688, mmu-mir-5098, mmu-mir-3100, mmu-mir-5135, mmu-mir-7651, mmu-mir-7085, mmu-mir-496b, mmu-mir-7077, mmu-mir-193b, mmu-mir-12187, mmu-mir-7012, mmu-mir-7212, mmu-mir-7116, mmu-mir-24-2,
mmu-mir-5623, mmu-mir-3968, mmu-mir-680-1, mmu-mir-7039, mmu-mir-6981, mmu-mir-7118, mmu-mir-3535, mmu-mir-12182, mmu-mir-140, mmu-mir-191, mmu-mir-194-2, mmu-mir-7213, mmu-mir-3103, mmu-mir-7225, mmu-mir-12196, mmu-mir-5113, mmu-mir-1941, mmu-mir-27a, mmu-mir-8095, mmu-mir-9-3, mmu-mir-9768, mmu-mir-8113, mmu-mir-6345, mmu-mir-129-2, mmu-mir-26b,
mmu-mir-1896, mmu-mir-326, mmu-mir-7653, mmu-mir-8096, mmu-mir-6927, mmu-mir-6410, mmu-let-7i, mmu-mir-6912, mmu-mir-21a, mmu-mir-12180, mmu-mir-1271, mmu-mir-195a, mmu-mir-3083b, mmu-mir-1191a, mmu-mir-7051, mmu-mir-5625, mmu-mir-6926, mmu-mir-1956, mmu-mir-7655, mmu-mir-146b, mmu-mir-7023, mmu-mir-6940, mmu-mir-8115, mmu-mir-2137, mmu-mir-1947,
mmu-mir-12185, mmu-mir-23a, mmu-mir-8099-1, mmu-mir-451a, mmu-mir-8100, mmu-mir-101c, mmu-mir-760, mmu-mir-3960, mmu-mir-8116, mmu-mir-151, mmu-mir-1894, mmu-mir-1900, mmu-mir-1898, mmu-mir-6930, mmu-mir-1942, mmu-mir-6546, mmu-mir-7007, mmu-mir-670, mmu-mir-3962, mmu-mir-7046, mmu-mir-103-1, mmu-mir-7115, mmu-mir-7236, mmu-mir-365-1, mmu-mir-29a,
mmu-mir-12202, mmu-mir-6918, mmu-mir-3473c, mmu-mir-8120, mmu-mir-1933, mmu-mir-7b, mmu-mir-6899, mmu-mir-8105, mmu-mir-6982, mmu-mir-6939, mmu-mir-132, mmu-mir-92b, mmu-mir-148b, mmu-mir-7220, mmu-mir-6987, mmu-mir-7078, mmu-mir-5620, mmu-mir-6347, mmu-mir-7073, mmu-mir-7671, mmu-mir-7656, mmu-mir-12197, mmu-mir-1934, mmu-mir-6236, mmu-mir-5104b,
mmu-mir-5119, mmu-mir-7074, mmu-mir-7088, mmu-mir-6921, mmu-mir-1843a, mmu-mir-6929, mmu-mir-9-2, mmu-mir-7047, mmu-mir-7683, mmu-mir-23b, mmu-mir-6980, mmu-mir-139, mmu-mir-497a, mmu-mir-5124a, mmu-mir-6481, mmu-mir-8090, mmu-mir-8114, mmu-mir-2861, mmu-mir-6922, mmu-mir-138-2, mmu-mir-5615-1, mmu-mir-7059, mmu-mir-6407, mmu-mir-695, mmu-mir-3079

Level 2: binding at a promoter supported by high-throughput data (236):
mmu-let-7a-1, mmu-let-7d, mmu-let-7e, mmu-let-7f-1, mmu-mir-106b, mmu-mir-125a, mmu-mir-126a, mmu-mir-128-2, mmu-mir-1291, mmu-mir-1306, mmu-mir-142a, mmu-mir-17, mmu-mir-186, mmu-mir-188, mmu-mir-18a, mmu-mir-1902, mmu-mir-1927, mmu-mir-1929, mmu-mir-1930, mmu-mir-1950, mmu-mir-1955, mmu-mir-1957a, mmu-mir-1958, mmu-mir-1960, mmu-mir-1962,
mmu-mir-1966, mmu-mir-1967, mmu-mir-1982, mmu-mir-19a, mmu-mir-19b-1, mmu-mir-207, mmu-mir-20a, mmu-mir-210, mmu-mir-219b, mmu-mir-219c, mmu-mir-223, mmu-mir-25, mmu-mir-26a-2, mmu-mir-29b-2, mmu-mir-29c, mmu-mir-301a, mmu-mir-3057, mmu-mir-3061, mmu-mir-3062, mmu-mir-3064, mmu-mir-3066, mmu-mir-3068, mmu-mir-3069, mmu-mir-3075, mmu-mir-3077,
mmu-mir-3082, mmu-mir-3084-1, mmu-mir-3084-2, mmu-mir-3087, mmu-mir-3091, mmu-mir-3092, mmu-mir-3094, mmu-mir-30a, mmu-mir-30c-1, mmu-mir-30c-2, mmu-mir-30d, mmu-mir-30e, mmu-mir-3112, mmu-mir-320, mmu-mir-322, mmu-mir-324, mmu-mir-33, mmu-mir-331, mmu-mir-343, mmu-mir-345, mmu-mir-3473d, mmu-mir-3473e, mmu-mir-3473g, mmu-mir-350, mmu-mir-351,
mmu-mir-3569, mmu-mir-3618, mmu-mir-362, mmu-mir-3620, mmu-mir-378a, mmu-mir-423, mmu-mir-450a-1, mmu-mir-450a-2, mmu-mir-450b, mmu-mir-466q, mmu-mir-486a, mmu-mir-491, mmu-mir-500, mmu-mir-501, mmu-mir-503, mmu-mir-5100, mmu-mir-5103, mmu-mir-5106, mmu-mir-5114, mmu-mir-5121, mmu-mir-5122, mmu-mir-5125, mmu-mir-5133, mmu-mir-5134, mmu-mir-532,
mmu-mir-542, mmu-mir-546, mmu-mir-5618, mmu-mir-5619, mmu-mir-5622, mmu-mir-568, mmu-mir-5710, mmu-mir-6238, mmu-mir-6371, mmu-mir-6418, mmu-mir-6516, mmu-mir-652, mmu-mir-6541, mmu-mir-671, mmu-mir-6769b, mmu-mir-677, mmu-mir-686, mmu-mir-6897, mmu-mir-6898, mmu-mir-6900, mmu-mir-6903, mmu-mir-6904, mmu-mir-6905, mmu-mir-6907, mmu-mir-6908,
mmu-mir-6911, mmu-mir-6913, mmu-mir-6919, mmu-mir-6920, mmu-mir-6928, mmu-mir-693, mmu-mir-6931, mmu-mir-6933, mmu-mir-6942, mmu-mir-6946, mmu-mir-6949, mmu-mir-6951, mmu-mir-6952, mmu-mir-6954, mmu-mir-6955, mmu-mir-6956, mmu-mir-6957, mmu-mir-6958, mmu-mir-6959, mmu-mir-6961, mmu-mir-6962, mmu-mir-6964, mmu-mir-6965, mmu-mir-6966, mmu-mir-6967-1,
mmu-mir-6967-2, mmu-mir-697, mmu-mir-6970, mmu-mir-6971, mmu-mir-6976, mmu-mir-6979, mmu-mir-6984, mmu-mir-6986, mmu-mir-6992, mmu-mir-6994, mmu-mir-6995, mmu-mir-6998, mmu-mir-6999, mmu-mir-7001, mmu-mir-7002, mmu-mir-7003, mmu-mir-7009, mmu-mir-7013, mmu-mir-7014, mmu-mir-7016, mmu-mir-7019, mmu-mir-7020, mmu-mir-7021, mmu-mir-7022, mmu-mir-7024,
mmu-mir-7026, mmu-mir-7028, mmu-mir-7029, mmu-mir-7033, mmu-mir-7036b, mmu-mir-7037, mmu-mir-7042, mmu-mir-7052, mmu-mir-7053, mmu-mir-7054, mmu-mir-7058, mmu-mir-7064, mmu-mir-7065, mmu-mir-7067, mmu-mir-7068, mmu-mir-7069, mmu-mir-707, mmu-mir-7075, mmu-mir-7079, mmu-mir-7080, mmu-mir-7081, mmu-mir-7082, mmu-mir-7083, mmu-mir-7084, mmu-mir-709,
mmu-mir-7090, mmu-mir-719, mmu-mir-721, mmu-mir-7219, mmu-mir-7238, mmu-mir-744, mmu-mir-761, mmu-mir-7646, mmu-mir-7648, mmu-mir-7650, mmu-mir-7652, mmu-mir-7658, mmu-mir-7661, mmu-mir-7663, mmu-mir-7665, mmu-mir-7669, mmu-mir-7670, mmu-mir-7672, mmu-mir-7674, mmu-mir-7676-1, mmu-mir-7676-2, mmu-mir-7687, mmu-mir-7a-1, mmu-mir-8093, mmu-mir-8097,
mmu-mir-8098, mmu-mir-8101, mmu-mir-8103, mmu-mir-8107, mmu-mir-8108, mmu-mir-8119, mmu-mir-877, mmu-mir-92a-1, mmu-mir-93, mmu-mir-9769, mmu-mir-99b
